ATP2B2
Homo sapiens, Enrichr library BioPlex 2017

Set type: proteins that physically interact with the named protein or belong to its complex
Resource: http://bioplex.hms.harvard.edu/

Genes (100):
ABCB9, ABCC10, ABCC4, ABCD1, ABCD4, ADAMTS4, ALG10, ALG8, APOD, ARL6IP1, ATG9A, ATP2B3, ATP2B4, ATP9A, AZGP1, BCAP31, BTBD9, C4A, CD79B, CD83, CERS6, CHSY1, CLU, CYP2B6, DGAT1,
DHRS7, DHRS9, DPH6, EDNRB, EFNB2, ENTPD7, ERMP1, FAM174A, FAR2, FPR2, FZD10, FZD7, GALNT6, GHDC, GINM1, GLB1L2, GOLGA5, GOLIM4, GOLM1, GPAM, GPHRA, GPR161, HSD17B6, HTR2C, HTR3A,
IFNL1, IL1R2, LCLAT1, LEMD2, LGALS8, LILRB4, LPAR4, MAOB, MPC2, MUCL1, NRM, NUFIP1, OSTC, PCDHGB1, PCNX3, PIGN, PIGO, PTGFR, PTGIR, RAPGEF5, RHOT2, RXYLT1, SCARA3, SDF4, SLC15A4,
SLC22A16, SLC26A6, SLC2A5, SLC38A9, SLC45A2, SLC47A1, SLC4A2, SLC4A7, SPACA1, SPRING1, SQLE, SRPRB, ST3GAL1, STEAP3, TIMM23, TMEM168, TMEM63A, TMEM63B, TNPO3, TOR1A, TRABD, UXS1, VAC14, VAV1, VSIG4
